microRNA set: phosphatidylinositol phosphate binding (GO:1901981)
Species: Mus musculus
Database: miEAA, GO Annotations indirect mature

microRNAs (12):
- mmu-miR-124-3p
- mmu-miR-15a-5p
- mmu-miR-24-3p
- mmu-miR-3097-3p
- mmu-miR-329-3p
- mmu-miR-3473d
- mmu-miR-362-3p
- mmu-miR-425-5p
- mmu-miR-544-5p
- mmu-miR-674-5p
- mmu-miR-717
- mmu-miR-7a-5p
